Transcription factor: Smyd3 (SET and MYND domain containing 3)
Organism: Mus musculus
Source: TFLink, small- and large-scale evidence (part 3 of 3)

Targets, continued:
Rab26, Rab27a, Rab28, Rab29, Rab2a, Rab2b, Rab30, Rab31, Rab32, Rab33b, Rab34, Rab35, Rab36, Rab37, Rab3a, Rab3b, Rab3d, Rab3gap1, Rab3gap2, Rab3il1, Rab3ip, Rab40b, Rab40c, Rab43, Rab4a,
Rab4b, Rab5a, Rab5b, Rab5c, Rab5if, Rab6a, Rab7, Rab8a, Rab8b, Rab9, Rabac1, Rabep1, Rabep2, Rabepk, Rabgap1, Rabgap1l, Rabgef1, Rabggta, Rabggtb, Rabif, Rabl2, Rabl3, Rabl6, Rac1, Rac3,
Racgap1, Rack1, Rad1, Rad17, Rad18, Rad21, Rad23a, Rad23b, Rad50, Rad51ap1, Rad51ap2, Rad51c, Rad51d, Rad52, Rad54b, Rad54l2, Rad9b, Radil, Rae1, Raet1e, Raf1, Rai1, Rai14, Rai2, Rala,
Ralb, Ralbp1, Ralgapa1, Ralgapa2, Ralgapb, Ralgds, Ralgps1, Ralgps2, Raly, Ramac, Ramp1, Ramp2, Ran, Ranbp1, Ranbp2, Ranbp3, Ranbp6, Ranbp9, Rangap1, Rangrf, Rap1a, Rap1b, Rap1gap, Rap1gds1, Rap2a,
Rap2c, Rapgef1, Rapgef2, Rapgef3, Rapgef4, Rapgef6, Rapgefl1, Raph1, Rara, Rarb, Rarg, Rarres1, Rars1, Rars2, Rasa1, Rasa2, Rasa3, Rasa4, Rasal1, Rasal2, Rasal3, Rasd1, Rasd2, Rasef, Rasgef1b,
Rasgrf2, Rasgrp1, Rasgrp2, Rasl10a, Rasl10b, Rasl11a, Rasl11b, Rasl12, Rasl2-9, Rassf1, Rassf10, Rassf2, Rassf3, Rassf5, Rassf6, Rassf7, Rassf8, Raver1, Raver2, Rb1, Rb1cc1, Rbak, Rbbp4, Rbbp5, Rbbp6,
Rbbp7, Rbck1, Rbfa, Rbfox2, Rbfox3, Rbis, Rbks, Rbl1, Rbm10, Rbm12, Rbm12b2, Rbm14, Rbm15, Rbm15b, Rbm17, Rbm18, Rbm19, Rbm20, Rbm22, Rbm25, Rbm27, Rbm3, Rbm33, Rbm38, Rbm39,
Rbm42, Rbm43, Rbm45, Rbm46, Rbm47, Rbm48, Rbm4b, Rbm5, Rbm6, Rbm7, Rbms1, Rbmx2, Rbmxl1, Rbmxl2, Rbp4, Rbp7, Rbpj, Rbpms, Rbpms2, Rbsn, Rbx1, Rc3h1, Rc3h2, Rcbtb1, Rcbtb2,
Rcc1, Rcc2, Rccd1, Rce1, Rchy1, Rcl1, Rcn2, Rcor2, Rcor3, Rcsd1, Rdh10, Rdh13, Rdh14, Rdh5, Rdx, Reck, Recql, Recql4, Reep2, Reep3, Reep4, Reep5, Reep6, Rela, Relb,
Relch, Rell1, Rell2, Reln, Relt, Rem2, Repin1, Reps1, Rer1, Rere, Rerg, Resf1, Rest, Retreg1, Retreg2, Retreg3, Retsat, Rev1, Rev3l, Rex1bd, Rexo1, Rexo2, Rexo4, Rexo5, Rfc1,
Rfc2, Rfc3, Rfc4, Rfc5, Rfesd, Rffl, Rfk, Rflna, Rfng, Rft1, Rftn1, Rfwd3, Rfx1, Rfx2, Rfx3, Rfx5, Rfx6, Rfx7, Rfx8, Rfxank, Rfxap, Rgcc, Rgl1, Rgl2, Rgl3,
Rgma, Rgmb, Rgp1, Rgs10, Rgs14, Rgs16, Rgs2, Rgs20, Rgs22, Rgs3, Rgs6, Rgs7, Rgs9, Rgs9bp, Rhbdd1, Rhbdd2, Rhbdd3, Rhbdf2, Rhbdl1, Rhbg, Rhcg, Rheb, Rhebl1, Rhno1, Rhoa,
Rhob, Rhobtb1, Rhobtb2, Rhobtb3, Rhoc, Rhod, Rhof, Rhog, Rhoj, Rhoq, Rhot1, Rhot2, Rhou, Rhpn1, Rhpn2, Ribc2, Ric1, Ric3, Ric8a, Ric8b, Rictor, Rida, Rif1, Rilp, Rilpl1,
Rilpl2, Rimkla, Rimklb, Rims1, Rims3, Rin3, Ring1, Rint1, Riok2, Riok3, Riox1, Riox2, Ripk1, Ripk2, Ripk4, Ripor2, Ripor3, Ripply3, Rit1, Rita1, Rlf, Rlim, Rmc1, Rmdn1, Rmdn3,
Rmi1, Rmi2, Rmnd1, Rmnd5a, Rmnd5b, Rmp64, Rnaseh1, Rnaseh2a, Rnaseh2b, Rnaseh2c, Rnasek, Rnd1, Rnd2, Rnf10, Rnf103, Rnf11, Rnf111, Rnf113a1, Rnf113a2, Rnf114, Rnf115, Rnf121, Rnf122, Rnf123, Rnf126,
Rnf128, Rnf13, Rnf130, Rnf135, Rnf138, Rnf139, Rnf14, Rnf141, Rnf144a, Rnf145, Rnf149, Rnf152, Rnf157, Rnf166, Rnf167, Rnf168, Rnf169, Rnf17, Rnf170, Rnf181, Rnf185, Rnf187, Rnf19a, Rnf19b, Rnf2,
Rnf20, Rnf207, Rnf212, Rnf214, Rnf215, Rnf216, Rnf217, Rnf220, Rnf227, Rnf24, Rnf26, Rnf31, Rnf32, Rnf34, Rnf38, Rnf39, Rnf4, Rnf41, Rnf44, Rnf5, Rnf6, Rnf7, Rnf8, Rnft1, Rnft2,
Rngtt, Rnls, Rnmt, Rnpc3, Rnpep, Rnpepl1, Rnps1, Ro60, Rock1, Rock2, Rogdi, Rom1, Romo1, Ror2, Rora, Rorc, Rp2, Rp9, Rpa1, Rpa3, Rpain, Rpap1, Rpap2, Rpap3, Rpe,
Rpf1, Rpf2, Rpgr, Rpgrip1l, Rpia, Rpl10a, Rpl11, Rpl12, Rpl13, Rpl13a, Rpl14, Rpl15, Rpl18, Rpl19, Rpl21, Rpl22, Rpl22l1, Rpl23, Rpl23a, Rpl24, Rpl26, Rpl27, Rpl27a, Rpl28, Rpl29,
Rpl3, Rpl30, Rpl31, Rpl32, Rpl34, Rpl35, Rpl35a, Rpl36, Rpl36a, Rpl37, Rpl4, Rpl41, Rpl5, Rpl6, Rpl7, Rpl7a, Rpl8, Rpl9, Rplp0, Rplp1, Rplp2, Rpn2, Rpp14, Rpp21, Rpp25l,
Rpp30, Rpp38, Rprd1a, Rprd1b, Rprd2, Rprm, Rps10, Rps11, Rps12, Rps14, Rps15, Rps15a, Rps16, Rps17, Rps18, Rps19, Rps19bp1, Rps2, Rps20, Rps21, Rps23, Rps26, Rps27a, Rps27l, Rps28,
Rps29, Rps3, Rps4x, Rps5, Rps6, Rps6ka1, Rps6ka3, Rps6ka4, Rps6ka5, Rps6ka6, Rps6kb1, Rps6kb2, Rps6kc1, Rps8, Rpsa, Rptor, Rpusd1, Rpusd3, Rpusd4, Rraga, Rragb, Rragc, Rragd, Rras2, Rrbp1,
Rreb1, Rrm1, Rrm2, Rrm2b, Rrn3, Rrp1, Rrp12, Rrp15, Rrp1b, Rrp36, Rrp7a, Rrp8, Rrp9, Rrs1, Rsad1, Rsbn1, Rsbn1l, Rsf1, Rsl24d1, Rsph1, Rsph3b, Rspry1, Rsrc1, Rsrc2, Rsrp1,
Rsu1, Rtbdn, Rtca, Rtcb, Rtel1, Rtf1, Rtf2, Rtkn, Rtkn2, Rtl6, Rtn3, Rtn4, Rtn4ip1, Rtn4r, Rtn4rl1, Rtn4rl2, Rtraf, Rubcn, Rufy1, Rufy2, Rufy3, Rundc1, Rundc3a, Rundc3b, Runx2,
Rusc1, Rusc2, Rusf1, Ruvbl1, Ruvbl2, Rwdd1, Rwdd2a, Rwdd2b, Rwdd3, Rwdd4a, Rxra, Rxrb, Rxrg, Rxylt1, S100a10, S100a16, S100pbp, S1pr2, S1pr3, S1pr5, Saal1, Sack1b, Sack1d, Sack1e, Sack1f,
Sack1g, Sack1h, Sacm1l, Sacs, Sae1, Safb, Safb2, Sall3, Sall4, Samd1, Samd10, Samd14, Samd15, Samd4, Samd8, Samhd1, Samm50, Samtor, Sanbr, Sap25, Sap30l, Sapcd2, Sar1a, Sar1b, Saraf,
Sardh, Sarm1, Sars1, Sart1, Sart3, Sash1, Sass6, Sat1, Satb1, Satb2, Sav1, Saxo2, Saxo6, Saysd1, Sbds, Sbf1, Sbf2, Sbno1, Sbno2, Sc5d, Scaf1, Scaf11, Scaf4, Scaf8, Scai,
Scamp2, Scamp3, Scamp4, Scamp5, Scap, Scarb1, Scarb2, Sccpdh, Scfd1, Scfd2, Scg3, Schip1, Scin, Sclt1, Scly, Scmh1, Scml2, Scn4b, Scn5a, Scnn1g, Sco1, Sco2, Scp2, Scpep1, Scrib,
Scrn1, Scrn2, Scrn3, Scube1, Scube3, Scyl1, Sdad1, Sdc1, Sdc2, Sdc4, Sdcbp, Sdccag8, Sde2, Sdf2, Sdf2l1, Sdf4, Sdha, Sdhaf2, Sdhaf3, Sdhaf4, Sdhb, Sdhc, Sdhd, Sdk1, Sdr39u1,
Sec11a, Sec11c, Sec13, Sec14l1, Sec14l2, Sec16a, Sec16b, Sec22a, Sec22b, Sec22c, Sec23b, Sec24a, Sec24b, Sec24c, Sec24d, Sec31a, Sec31b, Sec61a1, Sec61a2, Sec61b, Sec61g, Sec62, Sec63, Secisbp2, Secisbp2l,
Sel1l, Sel1l3, Selenof, Selenoi, Selenok, Selenom, Selenoo, Selenos, Selenot, Selenov, Selenow, Sem1, Sema3d, Sema3f, Sema4a, Sema4b, Sema4c, Sema4d, Sema4g, Sema5a, Sema5b, Sema6a, Sema6b, Sema6c, Sema6d,
Senp1, Senp2, Senp3, Senp5, Senp6, Senp7, Senp8, Sephs1, Sephs2, Sepsecs, Septin10, Septin11, Septin2, Septin3, Septin4, Septin6, Septin7, Septin9, Serac1, Serbp1, Serf1, Serf2, Sergef, Serhl, Serinc1,
Serinc3, Serinc4, Serinc5, Serp2, Serpinb6a, Serpinb9, Serpine1, Serpine2, Serpinf2, Serpinh1, Serpini1, Sertad1, Sertad2, Sertad3, Sertm1, Sesn1, Sesn2, Set, Setbp1, Setd1a, Setd1b, Setd2, Setd3, Setd5, Setd6,
Setd7, Setdb2, Setx, Sez6l, Sez6l2, Sf1, Sf3a1, Sf3a2, Sf3a3, Sf3b1, Sf3b3, Sf3b4, Sf3b6, Sfi1, Sfmbt1, Sfpq, Sfr1, Sfrp2, Sfrp4, Sfswap, Sft2d1, Sft2d2, Sfxn1, Sfxn2, Sfxn4,
Sfxn5, Sgcb, Sgce, Sgf29, Sgk1, Sgk3, Sgms1, Sgms2, Sgo1, Sgo2, Sgo2b, Sgpl1, Sgsh, Sgsm2, Sgsm3, Sgta, Sgtb, Sh2b2, Sh2b3, Sh2d4a, Sh2d5, Sh3bgrl2, Sh3bgrl3, Sh3bp1, Sh3bp2,
Sh3bp4, Sh3bp5, Sh3d19, Sh3gl1, Sh3gl2, Sh3glb1, Sh3glb2, Sh3kbp1, Sh3pxd2a, Sh3rf1, Sh3tc1, Sh3yl1, Shank3, Sharpin, Shb, Shc1, Shc3, Shc4, Shcbp1, Shcbp1l, She, Shf, Shfl, Shisa2, Shisa4,
Shisa5, Shisa7, Shisa9, Shisal2a, Shkbp1, Shld2, Shmt1, Shoc2, Shox2, Shpk, Shprh, Shq1, Shroom1, Shroom2, Shroom3, Siah1a, Siah1b, Siah2, Sidt2, Sigirr, Sigmar1, Sik2, Sik3, Sike1, Sil1,
Sim1, Sim2, Simc1, Sin3a, Sin3b, Sinhcaf, Sipa1, Sipa1l1, Sipa1l3, Sir2l1, Siral2, Sirpa, Sirt1, Sirt2, Sirt3, Sirt4, Sirt6, Sirt7, Six1, Six4, Six5, Ska1, Ska3, Skap2, Ski,
Skic2, Skic3, Skic8, Skil, Skor2, Skp1, Skp2, Slain1, Slain2, Slbp, Slc10a3, Slc10a7, Slc11a2, Slc12a2, Slc12a4, Slc12a5, Slc12a6, Slc12a7, Slc12a8, Slc12a9, Slc13a3, Slc13a5, Slc15a4, Slc16a1, Slc16a10,
Slc16a11, Slc16a12, Slc16a14, Slc16a2, Slc16a3, Slc16a6, Slc17a5, Slc18a2, Slc18b1, Slc19a1, Slc19a2, Slc1a1, Slc1a4, Slc1a5, Slc20a1, Slc20a2, Slc22a15, Slc22a16, Slc22a21, Slc22a23, Slc22a4, Slc22a5, Slc24a3, Slc24a4, Slc25a1,
Slc25a10, Slc25a11, Slc25a12, Slc25a13, Slc25a15, Slc25a16, Slc25a17, Slc25a19, Slc25a2, Slc25a22, Slc25a23, Slc25a25, Slc25a26, Slc25a27, Slc25a28, Slc25a29, Slc25a3, Slc25a30, Slc25a31, Slc25a32, Slc25a35, Slc25a36, Slc25a39, Slc25a4, Slc25a40,
Slc25a42, Slc25a46, Slc25a5, Slc25a51, Slc25a53, Slc26a11, Slc26a2, Slc27a2, Slc27a3, Slc27a4, Slc28a3, Slc29a1, Slc29a2, Slc29a3, Slc2a1, Slc2a13, Slc2a3, Slc2a6, Slc2a8, Slc30a1, Slc30a10, Slc30a3, Slc30a5, Slc30a6, Slc30a7,
Slc30a9, Slc31a1, Slc31a2, Slc33a1, Slc34a2, Slc35a1, Slc35a2, Slc35a3, Slc35a4, Slc35a5, Slc35b1, Slc35b2, Slc35b3, Slc35b4, Slc35c1, Slc35d1, Slc35d2, Slc35d3, Slc35e1, Slc35e2, Slc35e3, Slc35f5, Slc35f6, Slc35g2, Slc35h1,
Slc36a1, Slc36a4, Slc37a1, Slc37a2, Slc37a3, Slc37a4, Slc38a1, Slc38a10, Slc38a11, Slc38a12, Slc38a2, Slc38a3, Slc38a6, Slc38a7, Slc39a1, Slc39a10, Slc39a11, Slc39a13, Slc39a3, Slc39a6, Slc39a7, Slc39a8, Slc39a9, Slc3a2, Slc40a1,
Slc41a1, Slc41a2, Slc41a3, Slc43a1, Slc43a2, Slc43a3, Slc44a1, Slc44a2, Slc44a3, Slc45a1, Slc45a3, Slc45a4, Slc46a1, Slc46a3, Slc47a1, Slc47a2, Slc48a1, Slc49a3, Slc49a4, Slc4a1ap, Slc4a2, Slc4a3, Slc4a4, Slc4a7, Slc4a8,
Slc50a1, Slc52a2, Slc52a3, Slc5a1, Slc5a3, Slc5a5, Slc5a6, Slc60a1, Slc60a2a, Slc60a2b, Slc61a1, Slc66a1, Slc66a2, Slc66a3, Slc67a2, Slc68a1, Slc68a2, Slc6a16, Slc6a20a, Slc6a21, Slc6a6, Slc6a7, Slc6a8, Slc6a9, Slc71a2,
Slc72a1, Slc75a1, Slc7a10, Slc7a2, Slc7a4, Slc7a5, Slc7a6, Slc7a6os, Slc7a8, Slc8a3, Slc8b1, Slc9a1, Slc9a2, Slc9a3, Slc9a5, Slc9a8, Slc9b2, Slc9d1, Slco2a1, Slco3a1, Slco4a1, Slf1, Slf2, Slirp, Slit1,
Slit2, Slit3, Slitrk5, Slk, Slmap, Slpi, Sltm, Slu7, Slx1b, Slx4, Slx4ip, Slx9, Smad1, Smad2, Smad3, Smad4, Smad5, Smad6, Smad7, Smad9, Smagp, Smap2, Smarca4, Smarca5, Smarcad1,
Smarcb1, Smarcc1, Smarcc2, Smarcd1, Smarcd2, Smarcd3, Smarce1, Smc2, Smc3, Smc4, Smc6, Smchd1, Smcr8, Smdt1, Smg1, Smg5, Smg6, Smg7, Smg8, Smg9, Smim1, Smim10l1, Smim10l2a, Smim12, Smim13,
Smim14, Smim19, Smim20, Smim24, Smim29, Smim7, Smim8, Smn1, Smndc1, Smo, Smoc1, Smox, Smpd1, Smpd2, Smpd3, Smpd4, Smpd5, Sms, Smtn, Smtnl2, Smu1, Smurf1, Smurf2, Smyd2, Smyd3,
Smyd4, Smyd5, Snai1, Snai2, Snai3, Snap23, Snap29, Snap47, Snapc1, Snapc2, Snapc3, Snapc4, Snapin, Sncb, Snd1, Sned1, Snf8, Snhg11, Snip1, Snn, Snrk, Snrnp25, Snrnp27, Snrnp35, Snrnp40,
Snrnp48, Snrnp70, Snrpa, Snrpa1, Snrpb, Snrpb2, Snrpc, Snrpd1, Snrpd2, Snrpd3, Snrpe, Snrpf, Snrpg, Snta1, Sntb1, Sntb2, Sntg1, Sntg2, Snu13, Snupn, Snx1, Snx10, Snx11, Snx13, Snx14,
Snx15, Snx16, Snx17, Snx18, Snx19, Snx2, Snx21, Snx22, Snx24, Snx25, Snx29, Snx3, Snx30, Snx32, Snx33, Snx4, Snx5, Snx6, Snx7, Snx8, Snx9, Soat1, Socs1, Socs2, Socs3,
Socs4, Socs5, Socs6, Socs7, Sod1, Sohlh2, Son, Sorbs2, Sorbs3, Sorcs2, Sorcs3, Sord, Sorl1, Sort1, Sos1, Sos2, Sowahb, Sowahc, Sox11, Sox12, Sox13, Sox14, Sox18, Sox30, Sox4,
Sox5, Sox6, Sox7, Sox9, Sp1, Sp2, Sp3, Sp4, Sp9, Spaca1, Spaca6, Spaca9, Spag1, Spag16, Spag4, Spag6, Spag7, Sparc, Spart, Spast, Spata1, Spata13, Spata17, Spata18, Spata2,
Spata20, Spata24, Spata2l, Spata3, Spata32, Spata33, Spata6, Spata6l, Spata7, Spats2, Spc24, Spc25, Spcs1, Spcs2, Spcs3, Spdl1, Spdya, Spdye4b, Specc1, Spef1, Speg, Spesp1, Spg11, Spg7, Sphk1,
Sphk2, Spi1, Spice1, Spin1, Spin4, Spindoc, Spink10, Spint1, Spint2, Spmip7, Spns1, Spns2, Spo11, Spock1, Spon1, Spop, Spopl, Spout1, Sppl2b, Sppl3, Spr, Spred1, Spred2, Spred3, Spring1,
Sprtn, Spry1, Spry2, Spry4, Spryd3, Spryd4, Spryd7, Spsb1, Spsb2, Spsb3, Sptan1, Sptb, Sptbn1, Sptbn4, Sptlc1, Sptlc2, Sptssa, Spty2d1, Sqle, Sqor, Sqstm1, Sra1, Srcap, Srcin1, Srd5a1,
Srd5a2, Srd5a3, Srebf1, Srebf2, Srek1ip1, Srf, Srfbp1, Srgap2, Sri, Srl, Srm, Srp14, Srp19, Srp68, Srp72, Srpk1, Srpk2, Srpra, Srr, Srrd, Srrm1, Srrm2, Srrm3, Srrm4, Srrt,
Srsf1, Srsf10, Srsf11, Srsf2, Srsf3, Srsf4, Srsf5, Srsf7, Srsf9, Ss18, Ss18l1, Ss18l2, Ssb, Ssbp1, Ssbp2, Ssbp3, Ssc4d, Ssh1, Ssh2, Ssh3, Ssmem1, Ssna1, Sspn, Ssr1, Ssr2,
Ssr3, Ssr4, Ssrp1, Sstr2, Sstr3, Sstr4, Ssu72, Ssx2ip, St13, St14, St3gal3, St3gal4, St3gal5, St3gal6, St6gal1, St6gal2, St6galnac4, St6galnac6, St7l, St8sia3, St8sia4, St8sia5, Stab1, Stag1, Stag2,
Stag3, Stam, Stam2, Stambpl1, Stard10, Stard3, Stard3nl, Stard4, Stard5, Stard6, Stard7, Stard9, Stat3, Stat5a, Stat5b, Stat6, Stau1, Stau2, Stbd1, Steap1, Steap3, Steap4, Stil, Stim1, Stim2,
Stimate, Stip1, Stk10, Stk11, Stk11ip, Stk16, Stk17b, Stk24, Stk25, Stk3, Stk31, Stk32a, Stk32c, Stk33, Stk35, Stk38, Stk38l, Stk39, Stk4, Stk40, Stkld1, Stmn1, Stn1, Stom, Stoml1,
Stoml2, Ston1, Stox1, Stpg1, Stpg2, Stpg4, Strada, Stradb, Strap, Strbp, Strip1, Strip2, Strn3, Strn4, Stt3a, Stt3b, Stub1, Stx11, Stx12, Stx17, Stx18, Stx2, Stx4a, Stx6, Stx7,
Stx8, Stxbp1, Stxbp2, Stxbp3, Stxbp4, Stxbp5, Stxbp5l, Stxbp6, Styx, Styxl1, Sub1, Sucla2, Suclg1, Suclg2, Suco, Suds3, Sufu, Sugct, Sugp1, Sugp2, Sugt1, Sulf2, Sult2b1, Sumf1, Sumo1,
Sumo2, Sumo3, Sun1, Sun2, Suox, Supt16, Supt20, Supt3, Supt4a, Supt5, Supt6, Supt7l, Supv3l1, Surf1, Surf2, Surf4, Surf6, Susd1, Susd4, Susd6, Suv39h1, Suv39h2, Suz12, Sv2c, Svbp,
Svil, Svop, Swi5, Swt1, Syce1, Syce2, Sycp1, Syde2, Syk, Sympk, Syn1, Syn2, Syn3, Syncrip, Syndig1, Syndig1l, Syne1, Syne2, Syne3, Syne4, Syngap1, Syngr1, Syngr2, Synj1, Synj2,
Synj2bp, Synm, Synpo, Synpo2, Synrg, Sypl1, Sypl2, Sys1, Syt14, Syt15, Syt3, Syt5, Syt6, Syt7, Syvn1, Szrd1, Szt2, Tab1, Tab2, Tab3, Tac1, Tacc3, Taco1, Tada1, Tada2a,
Tada2b, Tada3, Taf10, Taf11, Taf12, Taf13, Taf15, Taf1a, Taf1c, Taf1d, Taf3, Taf4, Taf4b, Taf5, Taf5l, Taf6, Taf6l, Taf7, Taf8, Taf9, Tafa4, Tagap1, Tagln, Tagln2, Tal1,
Tal2, Taldo1, Tamalin, Tamm41, Tanc1, Tanc2, Tango2, Tango6, Tank, Taok1, Taok2, Taok3, Tap1, Tap2, Tapbp, Tapt1, Tarbp1, Tarbp2, Tardbp, Tars1, Tars2, Tars3, Tas1r1, Tasor, Tasor2,
Tasp1, Tat, Tatdn1, Tatdn2, Tatdn3, Tax1bp1, Tax1bp3, Tbc1d1, Tbc1d10a, Tbc1d10b, Tbc1d10c, Tbc1d13, Tbc1d14, Tbc1d15, Tbc1d16, Tbc1d17, Tbc1d19, Tbc1d2, Tbc1d20, Tbc1d22a, Tbc1d22b, Tbc1d24, Tbc1d25, Tbc1d31, Tbc1d32,
Tbc1d4, Tbc1d5, Tbc1d7, Tbc1d8, Tbc1d9, Tbc1d9b, Tbca, Tbcb, Tbcc, Tbccd1, Tbcd, Tbcel, Tbck, Tbk1, Tbkbp1, Tbl1x, Tbl1xr1, Tbl2, Tbl3, Tbp, Tbpl1, Tbr1, Tbrg1, Tbrg4, Tbx15,
Tbx18, Tbx2, Tbx20, Tbx21, Tbx3, Tbx4, Tc2n, Tcaf1, Tcea1, Tcea2, Tceanc, Tceanc2, Tcerg1, Tcerg1l, Tcf12, Tcf15, Tcf19, Tcf24, Tcf25, Tcf3, Tcf4, Tcf7, Tcf7l2, Tcfl5, Tchp,
Tcirg1, Tcof1, Tcp1, Tcp11, Tcp11l1, Tcp11l2, Tcta, Tcte2, Tctn1, Tctn3, Tdg, Tdh, Tdp2, Tdrd1, Tdrd12, Tdrd3, Tdrd5, Tdrd7, Tdrkh, Tdrp, Tead2, Tead3, Tec, Tecpr1, Tecpr2,
Tecr, Tedc1, Tedc2, Teddm2, Tef, Tekt2, Telo2, Ten1, Tenm3, Tenm4, Tent2, Tent4a, Tent4b, Tent5a, Tent5b, Tent5c, Tent5d, Tepsin, Terb1, Terb2, Terf1, Terf2, Tes, Tesk1, Tesk2,
Tesmin, Tet2, Tet3, Tex10, Tex12, Tex14, Tex15, Tex2, Tex261, Tex264, Tex30, Tex9, Tfam, Tfap2c, Tfap4, Tfb2m, Tfcp2, Tfcp2l1, Tfdp1, Tfdp2, Tfe3, Tfeb, Tfg, Tfip11, Tfr2,
Tfrc, Tgds, Tgfa, Tgfb1, Tgfb3, Tgfbi, Tgfbr1, Tgfbr2, Tgfbr3l, Tgfbrap1, Tgif1, Tgm1, Tgm2, Tgs1, Th, Thada, Thap1, Thap11, Thap12, Thap2, Thap3, Thap4, Thap7, Thbd, Thbs3,
Them4, Them6, Them7, Themis2, Thg1l, Thnsl1, Thnsl2, Thoc1, Thoc2, Thoc2l, Thoc3, Thoc6, Thoc7, Thop1, Thra, Thrap3, Thrb, Thsd1, Thsd7a, Thumpd1, Thumpd2, Thumpd3, Thyn1, Tia1, Tial1,
Ticam2, Tifa, Tigar, Tigd2, Tigd3, Tigd5, Timcc, Timeless, Timm10b, Timm17a, Timm17b, Timm21, Timm22, Timm23, Timm44, Timm50, Timm8b, Timm9, Timmdc1, Timp2, Timp3, Timp4, Tinf2, Tiparp, Tipin,
Tiprl, Tirap, Tjap1, Tjp1, Tjp2, Tjp3, Tk2, Tkt, Tlcd1, Tlcd2, Tlcd3a, Tle1, Tle2, Tle3, Tle4, Tle5, Tle6, Tlk1, Tlk2, Tll2, Tln1, Tlnrd1, Tlx3, Tm2d1, Tm2d2,
Tm2d3, Tm6sf2, Tm7sf2, Tm9sf1, Tm9sf2, Tm9sf3, Tma16, Tma7, Tmbim1, Tmbim4, Tmbim6, Tmc6, Tmc7, Tmc8, Tmcc1, Tmcc2, Tmcc3, Tmco1, Tmco6, Tmed1, Tmed10, Tmed2, Tmed3, Tmed4, Tmed5,
Tmed7, Tmed8, Tmed9, Tmeff2, Tmem101, Tmem106b, Tmem106c, Tmem107, Tmem108, Tmem109, Tmem11, Tmem116, Tmem120a, Tmem120b, Tmem121b, Tmem123, Tmem125, Tmem126a, Tmem126b, Tmem127, Tmem128, Tmem129, Tmem130, Tmem131, Tmem131l,
Tmem132a, Tmem132c, Tmem132e, Tmem135, Tmem138, Tmem147, Tmem14a, Tmem14c, Tmem150a, Tmem150c, Tmem151a, Tmem154, Tmem158, Tmem161a, Tmem161b, Tmem164, Tmem165, Tmem167, Tmem167b, Tmem168, Tmem170, Tmem170b, Tmem175, Tmem177, Tmem178b,
Tmem179b, Tmem183a, Tmem184a, Tmem184b, Tmem185a, Tmem185b, Tmem19, Tmem191, Tmem192, Tmem198, Tmem198b, Tmem200b, Tmem201, Tmem203, Tmem208, Tmem209, Tmem214, Tmem216, Tmem217, Tmem218, Tmem219, Tmem220, Tmem221, Tmem222, Tmem223,
Tmem229b, Tmem230, Tmem234, Tmem235, Tmem237, Tmem238, Tmem240, Tmem243, Tmem245, Tmem248, Tmem25, Tmem256, Tmem26, Tmem260, Tmem265, Tmem266, Tmem267, Tmem268, Tmem275, Tmem33, Tmem35b, Tmem38a, Tmem38b, Tmem39a, Tmem39b,
Tmem41a, Tmem41b, Tmem42, Tmem43, Tmem44, Tmem50a, Tmem50b, Tmem51, Tmem52, Tmem53, Tmem59, Tmem59l, Tmem60, Tmem62, Tmem63a, Tmem63b, Tmem64, Tmem65, Tmem68, Tmem70, Tmem79, Tmem80, Tmem82, Tmem86a, Tmem87b,
Tmem8b, Tmem9, Tmem91, Tmem94, Tmem97, Tmem98, Tmem9b, Tmf1, Tmie, Tmod3, Tmpo, Tmprss12, Tmprss2, Tmprss6, Tmsb10, Tmsb4x, Tmt1a, Tmtc1, Tmtc2, Tmtc3, Tmtc4, Tmub1, Tmx1, Tmx4, Tnfaip1,
Tnfaip2, Tnfaip3, Tnfaip8, Tnfaip8l1, Tnfaip8l3, Tnfrsf12a, Tnfrsf13c, Tnfrsf1b, Tnfrsf25, Tnfrsf9, Tnfsf12, Tnfsfm13, Tnik, Tnip1, Tnip2, Tnk1, Tnk2, Tnks, Tnks2, Tnni3, Tnpo1, Tnpo2, Tnpo3, Tnrc18, Tnrc6b,
Tnrc6c, Tns1, Tns2, Tns3, Tob1, Toe1, Togaram1, Tollip, Tom1l2, Tomm20, Tomm20l, Tomm22, Tomm34, Tomm40, Tomm5, Tomm6, Tomm7, Tomm70a, Top1, Top1mt, Top2a, Top2b, Top3b, Top6bl, Topaz1,
Topbp1, Tor1a, Tor1aip1, Tor1aip2, Tor1b, Tor2a, Tor3a, Tox2, Tox4, Tpbg, Tpcn1, Tpd52, Tpd52l1, Tpd52l2, Tpgs1, Tpgs2, Tpk1, Tpm1, Tpm2, Tpm3, Tpm4, Tpmt, Tpp2, Tppp, Tpr,
Tpra1, Tprg1l, Tprkb, Tprn, Tpst1, Tpst2, Tpt1, Tpx2, Tra2a, Tra2b, Trabd, Trabd2b, Tradd, Traf2, Traf3, Traf4, Traf5, Traf6, Traf7, Trafd1, Traip, Trak2, Tram1, Tram2, Trank1,
Trap1, Trappc1, Trappc10, Trappc11, Trappc12, Trappc13, Trappc14, Trappc2, Trappc2b, Trappc2l, Trappc3, Trappc4, Trappc6a, Trappc8, Trdmt1, Trf, Trhde, Triap1, Trib1, Trib2, Trib3, Trim11, Trim13, Trim14, Trim15,
Trim17, Trim2, Trim23, Trim24, Trim25, Trim26, Trim27, Trim28, Trim29, Trim3, Trim32, Trim35, Trim36, Trim37, Trim39, Trim41, Trim44, Trim45, Trim46, Trim47, Trim56, Trim59, Trim67, Trim7, Trio,
Triobp, Trip10, Trip11, Trip12, Trip13, Trip4, Trip6, Trir, Trit1, Trmo, Trmt1, Trmt10a, Trmt10c, Trmt11, Trmt112, Trmt13, Trmt1l, Trmt2a, Trmt44, Trmt5, Trmt6, Trmt61a, Trmt9b, Trmu, Trnau1ap,
Trnp1, Trnt1, Troap, Trp53bp1, Trp53bp2, Trp53i11, Trp53i13, Trp53inp1, Trp53inp2, Trp53rka, Trp53rkb, Trpc1, Trpc4ap, Trpm2, Trpm3, Trpm4, Trpm6, Trpm7, Trpm8, Trpt1, Trpv1, Trpv4, Trrap, Trub2, Tsacc,
Tsc1, Tsc2, Tsc22d1, Tsc22d2, Tsc22d4, Tsen15, Tsen2, Tsen34, Tsen54, Tsfm, Tsg101, Tsga10, Tshz2, Tsku, Tsn, Tsnax, Tsnaxip1, Tspan12, Tspan14, Tspan15, Tspan2, Tspan33, Tspan4, Tspan5, Tspan9,
Tspo, Tspoap1, Tspyl1, Tspyl2, Tspyl3, Tsr1, Tsr2, Tssc4, Tssk2, Tssk3, Tssk6, Tst, Tstd1, Tstd2, Tstd3, Ttbk2, Ttc1, Ttc13, Ttc14, Ttc16, Ttc17, Ttc19, Ttc21a, Ttc21b, Ttc22,
Ttc3, Ttc33, Ttc34, Ttc39a, Ttc39b, Ttc39c, Ttc39d, Ttc4, Ttc41, Ttc7, Ttc7b, Ttc8, Ttc9, Ttc9c, Tti1, Ttk, Ttl, Ttll1, Ttll10, Ttll11, Ttll12, Ttll13, Ttll4, Ttll5, Ttll7,
Ttll8, Ttpa, Ttpal, Ttyh1, Ttyh2, Ttyh3, Tuba1b, Tuba1c, Tuba3a, Tuba4a, Tuba8, Tubb2a, Tubb4b, Tubb5, Tubb6, Tubd1, Tube1, Tubg1, Tubgcp2, Tubgcp3, Tubgcp4, Tubgcp5, Tubgcp6, Tulp3, Tulp4,
Tusc1, Tusc2, Tusc3, Tut4, Tut7, Tvp23b, Twf1, Twf2, Twist1, Twnk, Txlna, Txn1, Txn2, Txndc11, Txndc15, Txndc16, Txndc17, Txndc5, Txndc9, Txnip, Txnl1, Txnl4a, Txnl4b, Txnrd1, Txnrd2,
Txnrd3, Tyms, Tyro3, Tysnd1, Tyw1, Tyw3, Tyw5, Tzmp1, U2af1, U2af2, U2surp, Uaca, Uap1, Uap1l1, Uba1, Uba2, Uba3, Uba5, Uba52, Uba6, Ubac1, Ubac2, Ubald1, Ubald2, Ubap1,
Ubap2, Ubap2l, Ubb, Ubc, Ube2a, Ube2b, Ube2c, Ube2d1, Ube2d2a, Ube2d3, Ube2e1, Ube2e2, Ube2e3, Ube2f, Ube2g1, Ube2g2, Ube2h, Ube2i, Ube2j1, Ube2j2, Ube2k, Ube2l3, Ube2m, Ube2n, Ube2o,
Ube2q1, Ube2q2, Ube2q2l, Ube2r2, Ube2s, Ube2t, Ube2v1, Ube2v2, Ube2w, Ube2z, Ube3a, Ube3b, Ube3c, Ube3d, Ube4a, Ube4b, Ubfd1, Ubiad1, Ubl3, Ubl4a, Ubl5, Ubl7, Ublcp1, Ubn1, Ubn2,
Ubox5, Ubp1, Ubqln1, Ubqln2, Ubqln4, Ubr1, Ubr2, Ubr3, Ubr4, Ubr5, Ubr7, Ubtd1, Ubtd2, Ubxn1, Ubxn10, Ubxn11, Ubxn2a, Ubxn2b, Ubxn6, Ubxn7, Ubxn8, Uchl1, Uchl5, Uck1, Uck2,
Uckl1, Ucp2, Uevld, Ufl1, Ufm1, Ufsp2, Ugcg, Ugdh, Uggt1, Uggt2, Ugp2, Ugt8a, Uhmk1, Uhrf1, Uhrf2, Uimc1, Ulk1, Ulk2, Ulk4, Umad1, Unc119, Unc119b, Unc13a, Unc13b, Unc13d,
Unc45a, Unc45b, Unc50, Unc5a, Unc5b, Unc5c, Unc5cl, Unc79, Unc80, Unc93b1, Ung, Unk, Unkl, Upb1, Upf1, Upf3a, Upp1, Upp2, Uqcc1, Uqcc2, Uqcc4, Uqcc5, Uqcc6, Uqcr10, Uqcr11,
Uqcrc1, Uqcrc2, Uqcrfs1, Uqcrh, Uqcrq, Urah, Urb1, Urb2, Urgcp, Urod, Uros, Usb1, Use1, Usf1, Usf2, Usf3, Uso1, Usp1, Usp10, Usp11, Usp12, Usp14, Usp15, Usp16, Usp18,
Usp19, Usp2, Usp20, Usp21, Usp22, Usp24, Usp25, Usp27x, Usp28, Usp29, Usp3, Usp30, Usp31, Usp32, Usp33, Usp34, Usp35, Usp36, Usp37, Usp38, Usp39, Usp4, Usp40, Usp42, Usp43,
Usp45, Usp46, Usp47, Usp48, Usp49, Usp53, Usp6nl, Usp8, Uspl1, Utp11, Utp14b, Utp15, Utp18, Utp23, Utp25, Utp3, Utp4, Uvrag, Uvssa, Uxs1, Uxt, Vac14, Vamp1, Vamp2, Vamp3,
Vamp4, Vamp5, Vamp8, Vangl1, Vangl2, Vapa, Vapb, Vars2, Vash2, Vasp, Vat1, Vav1, Vav2, Vav3, Vax1, Vcf1, Vcl, Vcpip1, Vcpkmt, Vdac1, Vdac2, Vdac3, Vdr, Vegfa, Vegfb,
Vegfc, Vezf1, Vezt, Vgf, Vgll3, Vgll4, Vhl, Vipas39, Vipr1, Vipr2, Virma, Vkorc1, Vkorc1l1, Vldlr, Vma12, Vma21, Vma22, Vmac, Vmn1r4, Vmp1, Vopp1, Vpreb1a, Vps11, Vps13a, Vps13b,
Vps13c, Vps13d, Vps18, Vps25, Vps26a, Vps26b, Vps26c, Vps28, Vps29, Vps33a, Vps33b, Vps35, Vps35l, Vps36, Vps37a, Vps37c, Vps37d, Vps39, Vps4a, Vps4b, Vps51, Vps52, Vps53, Vps54, Vps72,
Vps9d1, Vrk1, Vrk2, Vrk3, Vsig10, Vsir, Vstm2b, Vstm4, Vta1, Vti1a, Vti1b, Vwa2, Vwa3b, Vwa5b2, Vwa7, Vwa8, Vwce, Wac, Wapl, Wars1, Wars2, Wasf1, Wasf2, Washc1, Washc2,
Washc4, Washc5, Wasl, Wbp1, Wbp11, Wbp1l, Wbp4, Wdfy1, Wdfy3, Wdhd1, Wdpcp, Wdr1, Wdr11, Wdr12, Wdr18, Wdr25, Wdr26, Wdr3, Wdr31, Wdr35, Wdr36, Wdr37, Wdr4, Wdr41, Wdr43,
Wdr44, Wdr45b, Wdr46, Wdr47, Wdr48, Wdr5, Wdr53, Wdr54, Wdr59, Wdr5b, Wdr6, Wdr7, Wdr70, Wdr72, Wdr73, Wdr74, Wdr75, Wdr76, Wdr77, Wdr81, Wdr82, Wdr83, Wdr83os, Wdr86, Wdr89,
Wdr90, Wdr91, Wdr93, Wdsub1, Wdtc1, Wee1, Wfdc1, Wfdc2, Wfdc3, Wfs1, Whamm, Whr1, Whrn, Wipf1, Wipf2, Wipf3, Wipi1, Wipi2, Wiz, Wnk1, Wnk2, Wnk4, Wnt10b, Wnt11, Wnt2,
Wnt2b, Wnt5a, Wnt7b, Wnt9b, Wrap73, Wrn, Wrnip1, Wsb1, Wscd1, Wtap, Wwc1, Wwc2, Wwox, Wwp1, Wwp2, Xab2, Xbp1, Xiap, Xkr4, Xkr6, Xkr7, Xkr8, Xndc1, Xntrpc, Xpc,
Xpnpep1, Xpnpep3, Xpo1, Xpo4, Xpo5, Xpo6, Xpo7, Xpot, Xpr1, Xrcc1, Xrcc2, Xrcc3, Xrcc4, Xrcc6, Xrn1, Xrn2, Xrra1, Xtbd1, Xylt2, Yae1d1, Yap1, Yars1, Yars2, Ybx1, Ybx2,
Ybx3, Ydjc, Yeats4, Yes1, Yif1a, Yif1b, Yipf2, Yipf3, Yipf4, Yipf5, Yipf6, Yjefn3, Yju2b, Ykt6, Ylpm1, Yme1l1, Yod1, Ypel1, Ypel2, Ypel3, Ypel5, Yrdc, Ythdc1, Ythdf1, Ythdf2,
Ythdf3, Ywhab, Ywhae, Ywhag, Ywhah, Ywhaq, Ywhaz, Yy1, Yy2, Zap70, Zbed3, Zbed4, Zbed6, Zbtb1, Zbtb11, Zbtb12, Zbtb14, Zbtb16, Zbtb17, Zbtb18, Zbtb2, Zbtb20, Zbtb21, Zbtb22, Zbtb24,
Zbtb25, Zbtb26, Zbtb33, Zbtb34, Zbtb35, Zbtb37, Zbtb38, Zbtb39, Zbtb4, Zbtb40, Zbtb42, Zbtb43, Zbtb44, Zbtb45, Zbtb46, Zbtb47, Zbtb48, Zbtb49, Zbtb5, Zbtb6, Zbtb7a, Zbtb7b, Zbtb7c, Zbtb8os, Zbtb9,
Zc2hc1a, Zc2hc1c, Zc3h10, Zc3h11a, Zc3h12a, Zc3h12b, Zc3h12c, Zc3h13, Zc3h14, Zc3h15, Zc3h18, Zc3h3, Zc3h4, Zc3h6, Zc3h7a, Zc3h8, Zc3hav1, Zc3hav1l, Zcchc10, Zcchc14, Zcchc17, Zcchc2, Zcchc24, Zcchc3, Zcchc4,
Zcchc7, Zcchc8, Zcrb1, Zcwpw1, Zdhhc12, Zdhhc14, Zdhhc16, Zdhhc17, Zdhhc2, Zdhhc20, Zdhhc21, Zdhhc23, Zdhhc24, Zdhhc3, Zdhhc4, Zdhhc5, Zdhhc6, Zdhhc7, Zdhhc9, Zeb1, Zeb2, Zer1, Zfand1, Zfand2a, Zfand2b,
Zfand3, Zfand4, Zfand5, Zfas1, Zfat, Zfc3h1, Zfhx2, Zfhx3, Zfp101, Zfp105, Zfp106, Zfp109, Zfp11, Zfp110, Zfp119a, Zfp12, Zfp128, Zfp141, Zfp142, Zfp143, Zfp146, Zfp148, Zfp157, Zfp169, Zfp174,
Zfp184, Zfp2, Zfp202, Zfp207, Zfp217, Zfp219, Zfp235, Zfp236, Zfp24, Zfp248, Zfp251, Zfp26, Zfp263, Zfp266, Zfp275, Zfp276, Zfp277, Zfp28, Zfp280b, Zfp280c, Zfp280d, Zfp281, Zfp282, Zfp292, Zfp296,
Zfp3, Zfp30, Zfp318, Zfp319, Zfp322a, Zfp326, Zfp329, Zfp334, Zfp335, Zfp341, Zfp346, Zfp354a, Zfp354b, Zfp354c, Zfp358, Zfp36, Zfp362, Zfp367, Zfp36l1, Zfp36l2, Zfp37, Zfp382, Zfp384, Zfp385a, Zfp386,
Zfp39, Zfp395, Zfp397, Zfp398, Zfp407, Zfp408, Zfp41, Zfp410, Zfp414, Zfp422, Zfp423, Zfp426, Zfp428, Zfp438, Zfp444, Zfp446, Zfp449, Zfp451, Zfp462, Zfp467, Zfp473, Zfp507, Zfp511, Zfp512b, Zfp513,
Zfp518a, Zfp518b, Zfp523, Zfp524, Zfp526, Zfp532, Zfp536, Zfp553, Zfp558, Zfp560, Zfp566, Zfp568, Zfp57, Zfp574, Zfp575, Zfp579, Zfp580, Zfp583, Zfp592, Zfp593, Zfp597, Zfp60, Zfp606, Zfp607b, Zfp612,
Zfp617, Zfp618, Zfp62, Zfp623, Zfp628, Zfp629, Zfp637, Zfp638, Zfp639, Zfp64, Zfp644, Zfp646, Zfp652, Zfp653, Zfp655, Zfp661, Zfp663, Zfp664, Zfp667, Zfp668, Zfp672, Zfp68, Zfp687, Zfp688, Zfp689,
Zfp69, Zfp691, Zfp696, Zfp697, Zfp7, Zfp703, Zfp706, Zfp707, Zfp709, Zfp710, Zfp712, Zfp715, Zfp719, Zfp740, Zfp746, Zfp768, Zfp770, Zfp771, Zfp777, Zfp784, Zfp786, Zfp787, Zfp788, Zfp791, Zfp800,
Zfp804b, Zfp809, Zfp810, Zfp82, Zfp830, Zfp839, Zfp846, Zfp850, Zfp865, Zfp866, Zfp871, Zfp872, Zfp879, Zfp882, Zfp9, Zfp90, Zfp94, Zfp942, Zfp948, Zfp956, Zfp959, Zfp961, Zfp982, Zfpl1, Zfpm1,
Zfr, Zfr2, Zfx, Zfyve1, Zfyve16, Zfyve19, Zfyve21, Zfyve27, Zfyve28, Zglp1, Zgpat, Zgrf1, Zhx1, Zhx2, Zhx3, Zic3, Zic4, Zim1, Zkscan1, Zkscan16, Zkscan17, Zkscan2, Zkscan3, Zkscan6, Zkscan8,
Zmat1, Zmat3, Zmat5, Zmiz1, Zmiz2, Zmym1, Zmym2, Zmym3, Zmym4, Zmym5, Zmym6, Zmynd11, Zmynd12, Zmynd15, Zmynd19, Zmynd8, Znfx1, Zng1, Znhit1, Znhit2, Znhit6, Znrd2, Znrf1, Znrf2, Znrf3,
Zpbp2, Zpr1, Zranb1, Zranb2, Zranb3, Zrsr2, Zrsr2-ps1, Zscan12, Zscan2, Zscan21, Zscan22, Zscan25, Zscan29, Zswim1, Zswim3, Zswim4, Zswim5, Zswim6, Zswim7, Zswim8, Zswim9, Zw10, Zwilch, Zwint, Zxdc,
Zyg11a, Zyg11b, Zyx, Zzef1, Zzz3
